Relations of Homo sapiens SDHB in MSigDB transcription factor motif sets, through Pathway Commons

SDHB has its expression controlled by ATF1; ATF2; ATF3; ATF4; CREB1; ESRRA; JUN; MAX; MYC; SF1.